Organism: Homo sapiens
Source: MSigDB 2026.2.Hs, Human Phenotype Ontology

Members (47):
- JKAMP (JNK1/MAPK8 associated membrane protein)
- CNTNAP2 (contactin associated protein 2)
- UGDH (UDP-glucose 6-dehydrogenase)
- PHF6 (PHD finger protein 6)
- WSB2 (WD repeat and SOCS box containing 2)
- SLC26A2 (solute carrier family 26 member 2)
- MAP2K2 (mitogen-activated protein kinase kinase 2)
- PGM2L1 (phosphoglucomutase 2 like 1)
- WDR4 (WDR4 tRNA N7-guanosine methyltransferase non-catalytic subunit)
- HRAS (HRas proto-oncogene, GTPase)
- SPEN (spen family transcriptional repressor)
- OTUD5 (OTU deubiquitinase 5)
- VPS53 (VPS53 subunit of GARP complex)
- KDM6A (lysine demethylase 6A)
- NAV3 (neuron navigator 3)
- TMEM94 (transmembrane protein 94)
- UFC1 (ubiquitin-fold modifier conjugating enzyme 1)
- FGD1 (FYVE, RhoGEF and PH domain containing 1)
- TPRKB (TP53RK binding protein)
- PGBD5 (piggyBac transposable element derived 5)
- KMT2D (lysine methyltransferase 2D)
- ELN (elastin)
- SETBP1 (SET binding protein 1)
- WARS1 (tryptophanyl-tRNA synthetase 1)
- DHCR24 (24-dehydrocholesterol reductase)
- DPYD (dihydropyrimidine dehydrogenase)
- BICRA (BRD4 interacting chromatin remodeling complex associated protein)
- TRIP12 (thyroid hormone receptor interactor 12)
- MAP2K1 (mitogen-activated protein kinase kinase 1)
- BORCS8 (BLOC-1 related complex subunit 8)
- SMOC1 (SPARC related modular calcium binding 1)
- MLXIPL (MLX interacting protein like)
- DOCK7 (dedicator of cytokinesis 7)
- PHIP (PHIP subunit of CUL4-Ring ligase complex)
- KRAS (KRas proto-oncogene, GTPase)
- PLXNA1 (plexin A1)
- PIGY (phosphatidylinositol glycan anchor biosynthesis class Y)
- NOTCH2 (notch receptor 2)
- BRAF (B-Raf proto-oncogene, serine/threonine kinase)
- CDH11 (cadherin 11)
- EFTUD2 (elongation factor Tu GTP binding domain containing 2)
- GJA1 (gap junction protein alpha 1)
- ZFX (zinc finger protein X-linked)
- EIF2S3 (eukaryotic translation initiation factor 2 subunit gamma)
- PIK3CA (phosphatidylinositol-4,5-bisphosphate 3-kinase catalytic subunit alpha)
- PGAP3 (post-GPI attachment to proteins phospholipase 3)
- ZEB2 (zinc finger E-box binding homeobox 2)

Gene set: HP_LARGE_EARLOBE
Large earlobe. Increased volume of the earlobe, that is, abnormally prominent ear lobules. [https://orcid.org/0000-0002-0736-9199, PMID:19152421]
Exact source: HP:0009748
